Organism: Rattus norvegicus
Source: Rat Genome Database disease ontology annotations
Evidence codes: ISO sequence orthology; ISS sequence or structural similarity

Genes annotated directly (2):
- Mpz (myelin protein zero): ISO from OMIM; ISO from ClinVar PMID:10093067; ISS from MouseDO
- Rho (rhodopsin): ISO from ClinVar

Disease: congenital hypomyelinating neuropathy 2
A congenital hypomyelinating neuropathy that has material basis in heterozygous mutation in the MPZ gene on chromosome 1q23.
Identifier: DOID:0070679
Synonyms: CHN2
Parent terms: is a autosomal dominant disease; is a congenital hypomyelinating neuropathy
